HP_RESPIRATORY_INSUFFICIENCY_DUE_TO_DEFECTIVE_CILIARY_CLEARANCE
Homo sapiens, MSigDB 2026.2.Hs, Human Phenotype Ontology

Respiratory insufficiency due to defective ciliary clearance

Exact source: HP:0200073

Members (10):
CFAP298 DNAAF11 DNAAF5 DRC2 HYDIN ODAD1 ODAD2 ODAD3 SPAG1 ZMYND10
